Organism: Homo sapiens
Source: Gene Ontology annotations
Aspect: molecular function
Evidence codes: EXP inferred from experiment; IDA direct assay; IEA electronic annotation

Genes annotated directly (2):
- AKR1A1: enables, IDA PMID:10510318; IDA PMID:30538128; EXP PMID:7669785; IEA
- AKR1B1: enables, IEA

GO term: L-glucuronate reductase activity
Catalysis of the reaction: L-gulonate + NADP+ = D-glucuronate + H+ + NADPH.
Identifier: GO:0047939
Synonyms: glucuronate reductase activity
Parent terms: is a oxidoreductase activity, acting on the CH-OH group of donors, NAD or NADP as acceptor
